# actin filament bundle assembly

Organism: Homo sapiens
Source: Harmonizome dataset GO Biological Process Annotations 2015
Set type: biological process

The assembly of actin filament bundles; actin filaments are on the same axis but may be oriented with the same or opposite polarities and may be packed with different levels of tightness. (Gene Ontology, GO_0051017)

Genes (42):
- BAIAP2 (BAR/IMD domain containing adaptor protein 2)
- DPYSL3 (dihydropyrimidinase like 3)
- SRC (SRC proto-oncogene, non-receptor tyrosine kinase)
- ADD2 (adducin 2)
- FSCN2 (fascin actin-bundling protein 2, retinal)
- EZR (ezrin)
- SHROOM2 (shroom family member 2)
- CDC42 (cell division cycle 42)
- GAS7 (growth arrest specific 7)
- KCTD13 (potassium channel tetramerization domain containing 13)
- PTK2B (protein tyrosine kinase 2 beta)
- SHROOM1 (shroom family member 1)
- SPIRE2 (spire type actin nucleation factor 2)
- CUL3 (cullin 3)
- SPIRE1 (spire type actin nucleation factor 1)
- FMN2 (formin 2)
- CORO1B (coronin 1B)
- RHOD (ras homolog family member D)
- AIF1 (allograft inflammatory factor 1)
- DMTN (dematin actin binding protein)
- ADD1 (adducin 1)
- ARRB1 (arrestin beta 1)
- USH1C (USH1 protein network component harmonin)
- EPS8 (EGFR pathway substrate 8, signaling adaptor)
- PAWR (pro-apoptotic WT1 regulator)
- ACTN1 (actinin alpha 1)
- ITGB5 (integrin subunit beta 5)
- ABL2 (ABL proto-oncogene 2, non-receptor tyrosine kinase)
- NEDD9 (neural precursor cell expressed, developmentally down-regulated 9)
- SORBS1 (sorbin and SH3 domain containing 1)
- ITGB1 (integrin subunit beta 1)
- TNFAIP1 (TNF alpha induced protein 1)
- FSCN1 (fascin actin-bundling protein 1)
- LCP1 (lymphocyte cytosolic protein 1)
- PHACTR1 (phosphatase and actin regulator 1)
- MYO1B (myosin IB)
- SRF (serum response factor)
- ESPN (espin)
- ACTN4 (actinin alpha 4)
- PDCD10 (programmed cell death 10)
- LIMA1 (LIM domain and actin binding 1)
- ZYX (zyxin)

Link: http://amigo.geneontology.org/amigo/term/GO:0051017
